GO0005856 cytoskeleton
Mus musculus, miEAA, miRWalk GO mature

microRNAs (63):
- mmu-miR-148a-3p
- mmu-miR-451a
- mmu-miR-322-5p
- mmu-miR-340-5p
- mmu-miR-20b-5p
- mmu-miR-301b-3p
- mmu-miR-34c-5p
- mmu-miR-136-5p
- mmu-miR-155-5p
- mmu-miR-22-3p
- mmu-miR-297a-5p
- mmu-miR-92a-3p
- mmu-miR-511-3p
- mmu-miR-127-3p
- mmu-miR-195a-5p
- mmu-miR-181a-5p
- mmu-miR-133a-3p
- mmu-miR-96-5p
- mmu-miR-15a-5p
- mmu-miR-103-3p
- mmu-miR-122-5p
- mmu-miR-140-5p
- mmu-miR-16-5p
- mmu-miR-145a-5p
- mmu-miR-19b-3p
- mmu-miR-34a-5p
- mmu-miR-204-5p
- mmu-miR-1a-3p
- mmu-mir-29a
- mmu-miR-184-3p
- mmu-miR-106a-5p
- mmu-miR-883a-5p
- mmu-miR-362-5p
- mmu-miR-574-5p
- mmu-miR-17-5p
- mmu-miR-223-3p
- mmu-miR-375-3p
- mmu-miR-124-3p
- mmu-miR-34b-5p
- mmu-miR-181b-5p
- mmu-miR-758-3p
- mmu-miR-26a-5p
- mmu-miR-190a-5p
- mmu-let-7b-5p
- mmu-miR-21a-5p
- mmu-miR-466h-5p
- mmu-miR-200a-3p
- mmu-miR-541-5p
- mmu-miR-15b-5p
- mmu-miR-149-5p
- mmu-miR-206-3p
- mmu-miR-31-5p
- mmu-miR-24-3p
- mmu-miR-133a-5p
- mmu-miR-30e-5p
- mmu-miR-324-3p
- mmu-miR-29a-3p
- mmu-miR-29b-3p
- mmu-miR-9-5p
- mmu-miR-125b-5p
- mmu-miR-425-5p
- mmu-miR-7b-5p
- mmu-miR-143-3p
